# decreased motor neuron number

Organism: Mus musculus (genes given as human orthologs)
Source: Harmonizome dataset MPO Gene-Phenotype Associations
Set type: phenotype
Association: gene-phenotype associations from phenotyping studies of knockout mice
Measurement: association by various assays depending on phenotype

fewer than normal numbers of cells that innervate an effector (muscle or glandular) tissue and are responsible for transmission of motor impulses (Mammalian Phenotype Ontology, MP_0000939)

Genes (43):
AFG3L2, EGR3, CP, LEPR, PHOX2A, GBX1, KISS1R, HOXC10, DYNC1H1, ALS2, CLP1, LRP8, KIF5C, NEFM, CLCF1, NKX6-1, SMN1, NTF3, RND3, LIFR, NRG1, ETV4, IGF1, RET, NGFR,
NTRK2, CNTFR, LIF, OLIG2, LMX1B, SHH, GFRA1, NMNAT2, HHAT, CNTF, EPG5, GDF15, KIDINS220, GDNF, GDPD5, GPHN, CRLF1, SCYL1

Link: http://www.informatics.jax.org/searches/Phat.cgi?id=MP:0000939
